# cGMP transport (GO:0070731)

Organism: Mus musculus
Source: miEAA, GO Annotations indirect mature

microRNAs (1):
mmu-let-7b-5p
